chondroblast differentiation
Gallus gallus, Gene Ontology annotations

The process in which a mesenchymal cell, acquires specialized structural and/or functional features of a chondroblast. Differentiation includes the processes involved in commitment of a cell to a chondroblast fate. A chondroblast is a precursor cell to chondrocytes.

Identifier: GO:0060591
Parent terms: is a cell differentiation; part of cartilage development
Aspect: biological process
Evidence codes: IEA electronic annotation; IEP expression pattern; IMP mutant phenotype

Genes annotated directly (5):
- CDH7 (cadherin 7): involved in, IEP PMID:19492414
- FGF4 (fibroblast growth factor 4): involved in, IEA
- GDF5 (growth differentiation factor 5): involved in, IEA
- IHH (indian hedgehog): involved in, IMP PMID:10976986; IEA
- SHH (sonic hedgehog): involved in, IMP PMID:10976986; IEA
